GO term: diamine oxidase activity
Species: Canis lupus familiaris
Database: Gene Ontology annotations
Description: Catalysis of the reaction: a diamine + H2O + O2 = a monoamine + NH4+ + H2O2.
Identifier: GO:0052597
Synonyms: diamine:oxygen oxidoreductase (deaminating) activity
Parent terms: is a oxidoreductase activity, acting on the CH-NH2 group of donors, oxygen as acceptor
Aspect: molecular function
Evidence codes: IEA electronic annotation

Genes annotated directly (1):
- A0A8I3N2E3: enables, IEA
